# photoreceptor R8 precursor cell

Organism: Drosophila melanogaster
Source: Alliance of Genome Resources curated wild-type expression

Immature neuron of the eye disc that will develop into a photoreceptor cell R8 of the adult eye. It forms during the first mitotic wave and is part of the ommatidial precursor cluster from the early stage.

Genes expressed here (5):
- caps (capricious): (pupal stage P7, in situ reporter) PMID:26987017
- pnt (pointed): (third instar larval stage, in situ reporter) PMID:33253156
- sens (senseless): (third instar larval stage, in situ reporter) PMID:26987017; (third instar larval stage, immunohistochemistry) PMID:17685476; 1 more
- seq (sequoia): (third instar larval stage, immunohistochemistry) PMID:26987017
- twit (target of wit): (third instar larval stage, RNA in situ) PMID:12186645

Identifier: FBbt:00048010
Parent terms: is a eye photoreceptor precursor cell
